protein-containing complex disassembly
Rattus norvegicus, Gene Ontology annotations

The disaggregation of a protein-containing macromolecular complex into its constituent components.

Identifier: GO:0032984
Synonyms: protein complex disassembly
Parent terms: is a cellular component disassembly; is a protein-containing complex organization
Child terms with annotated genes: protein-DNA-RNA complex disassembly (1); translational termination (9); protein-DNA complex disassembly (33); protein-RNA complex disassembly (10); SNARE complex disassembly (4); protein import into peroxisome matrix, substrate release (2); protein depolymerization (34); vesicle uncoating (9); autophagosome maturation (50); exon-exon junction complex disassembly (1); chaperone-mediated autophagy translocation complex disassembly (1); beta-catenin destruction complex disassembly (1); ESCRT complex disassembly (1); TORC2 complex disassembly (1)
Aspect: biological process
Evidence codes: IDA direct assay; IEA electronic annotation; IMP mutant phenotype; ISO sequence orthology

Genes annotated directly (8):
- Hspa8 (heat shock protein family A (Hsp70) member 8): acts upstream of or within, IMP PMID:18644871
- Napb (NSF attachment protein beta): involved in, IDA PMID:11931741; IEA
- Nsf (N-ethylmaleimide sensitive factor, vesicle fusing ATPase): involved in, IDA PMID:11931741
- Akap5 (A-kinase anchoring protein 5): involved in, IDA PMID:12177200
- Napa (NSF attachment protein alpha): involved in, IDA PMID:11931741; IEA
- Hdac6 (histone deacetylase 6): acts upstream of or within, ISO
- Smad7 (SMAD family member 7): involved in, ISO
- Ddit4 (DNA-damage-inducible transcript 4): acts upstream of or within, ISO

Further genes annotated to more specific terms (149):
- AABR07048992.1
- Abce1 (ATP binding cassette subfamily E member 1)
- Afg2b (AAA ATPase AFG2B)
- Aqp2 (aquaporin 2)
- Arhgef1 (Rho guanine nucleotide exchange factor 1)
- Atad2 (ATPase family, AAA domain containing 2)
- Atad2b (ATPase family, AAA domain containing 2B)
- Atg12 (autophagy related 12)
- Atg14 (autophagy related 14)
- Atp2a2 (ATPase sarcoplasmic/endoplasmic reticulum Ca2+ transporting 2)
- Atp6v0a1 (ATPase H+ transporting V0 subunit a1)
- Atp6v0a4 (ATPase H+ transporting V0 subunit a4)
- Becn1 (beclin 1)
- Calm1 (calmodulin 1)
- Calm2 (calmodulin 2)
- Calm3 (calmodulin 3)
- Ccn2 (cellular communication network factor 2)
- Ccsap (centriole, cilia and spindle-associated protein)
- Cfl1 (cofilin 1)
- Cfl2 (cofilin 2)
- Chmp1a (charged multivesicular body protein 1A)
- Chmp1b (charged multivesicular body protein 1B)
- Chmp2a (charged multivesicular body protein 2A)
- Chmp2b (charged multivesicular body protein 2B)
- Chmp3 (charged multivesicular body protein 3)
- Chmp4b (charged multivesicular body protein 4B)
- Chmp4c (charged multivesicular body protein 4C)
- Chmp5 (charged multivesicular body protein 5)
- Chmp6 (charged multivesicular body protein 6)
- Chmp7 (charged multivesicular body protein 7)
- Cln3 (CLN3 lysosomal/endosomal transmembrane protein, battenin)
- Cltc (clathrin heavy chain)
- Dnajc17 (DnaJ heat shock protein family (Hsp40) member C17)
- Dnajc17l1 (DnaJ heat shock protein family (Hsp40) member C17 like 1)
- Dnajc6 (DnaJ heat shock protein family (Hsp40) member C6)
- Dstn (destrin, actin depolymerizing factor)
- Dyrk3 (dual specificity tyrosine phosphorylation regulated kinase 3)
- Elp6 (elongator acetyltransferase complex subunit 6)
- Epg5 (ectopic P-granules 5 autophagy tethering factor)
- Etf1 (eukaryotic translation termination factor 1)
- Faf2 (Fas associated factor family member 2)
- Fignl1 (fidgetin-like 1)
- Firrm (FIGNL1 interacting regulator of recombination and mitosis)
- Gabarap (GABA type A receptor-associated protein)
- Gabarapl1 (GABA type A receptor associated protein like 1)
- Gabarapl2 (GABA type A receptor associated protein like 2)
- Gak (cyclin G associated kinase)
- Grwd1 (glutamate-rich WD repeat containing 1)
- Gsn (gelsolin)
- Gspt1 (G1 to S phase transition 1)
- Gspt2 (G1 to S phase transition 2)
- H2ac1 (H2A clustered histone 1)
- H2ac10 (H2A clustered histone 10)
- H2ac12 (H2A clustered histone 12)
- H2ac18 (H2A clustered histone 18)
- H2ac20 (H2A clustered histone 20)
- H2ac21 (H2A clustered histone 21)
- H2ac23 (H2A clustered histone 23)
- H2ac25 (H2A clustered histone 25)
- H2ac4 (H2A clustered histone 4)
- H2aj (H2A.J histone)
- H2ax (H2A.X variant histone)
- H2bc1 (H2B clustered histone 1)
- Haus8l2 (HAUS augmin-like complex, subunit 8 like 2)
- Hist1h2ac (histone cluster 1 H2A family member C)
- Hist1h2af (histone cluster 1 H2A family member F)
- Hist1h2ah (histone cluster 1 H2A family member H)
- Hist1h2ai (histone cluster 1, H2ai)
- hist1h2ail2 (histone cluster 1, H2ai-like2)
- Hist1h2al1 (histone cluster 1 H2A family like 1)
- Hist1h2an (histone cluster 1, H2an)
- Hist2h2aa2 (histone cluster 2 H2A family member A2)
- Htt (huntingtin)
- Irgm (immunity-related GTPase M)
- Katnb1 (katanin regulatory subunit B1)
- Kif18a (kinesin family member 18A)
- Kif18b (kinesin family member 18B)
- Kif19 (kinesin family member 19)
- Kif24 (kinesin family member 24)
- Kif2b (kinesin family member 2B)
- Kif2c (kinesin family member 2C)
- Kif5b (kinesin family member 5B)
- Klc1 (kinesin light chain 1)
- Lamp2 (lysosome associated membrane protein 2)
- LOC100910554 (histone H2A type 1-like)
- LOC102546674 (uncharacterized LOC102546674)
- LOC134484162 (gamma-aminobutyric acid receptor-associated protein-like 2)
- Map1lc3a (microtubule-associated protein 1 light chain 3 alpha)
- Map1lc3b (microtubule-associated protein 1 light chain 3 beta)
- Mcoln1 (mucolipin TRP cation channel 1)
- Mfsd8 (major facilitator superfamily domain containing 8)
- Mical1 (microtubule associated monooxygenase, calponin and LIM domain containing 1)
- Mical2 (microtubule associated monooxygenase, calponin and LIM domain containing 2)
- Mical3 (microtubule associated monooxygenase, calponin and LIM domain containing 3)
- Mpo (myeloperoxidase)
- Mrpl58 (mitochondrial ribosomal protein L58)
- Mrrf (mitochondrial ribosome recycling factor)
- Mtrf1 (mitochondrial translation release factor 1)
- Mtrf1l (mitochondrial translation release factor 1 like)
- Mtrfr (mitochondrial translation release factor in rescue)
- Myc (MYC proto-oncogene, bHLH transcription factor)
- Nckap5l (NCK-associated protein 5-like)
- Pex14 (peroxisomal biogenesis factor 14)
- Pex5 (peroxisomal biogenesis factor 5)
- Pif1 (PIF1 5'-to-3' DNA helicase)
- Pik3c3 (phosphatidylinositol 3-kinase, catalytic subunit type 3)
- Pik3r4 (phosphoinositide-3-kinase, regulatory subunit 4)
- Ppp1r9b (protein phosphatase 1, regulatory subunit 9B)
- Pym1 (PYM1 exon junction complex associated factor)
- Rhoa (ras homolog family member A)
- Rpl23 (ribosomal protein L23)
- Rubcnl (rubicon like autophagy enhancer)
- Sgk1 (serum/glucocorticoid regulated kinase 1)
- Sh3gl1 (SH3 domain containing GRB2 like 1, endophilin A2)
- Smarca4 (SWI/SNF related BAF chromatin remodeling complex subunit ATPase 4)
- Smn1 (survival of motor neuron 1, telomeric)
- Snap29 (synaptosome associated protein 29)
- Snapin (SNAP-associated protein)
- Snx14 (sorting nexin 14)
- Ssrp1 (structure specific recognition protein 1)
- Stmn1 (stathmin 1)
- Stmn2 (stathmin 2)
- Stmn3 (stathmin 3)
- Stmn4 (stathmin 4)
- Stmnd1 (stathmin domain containing 1)
- Stx17 (syntaxin 17)
- Stx1a (syntaxin 1A)
- Supt16h (SPT16 homolog, facilitates chromatin remodeling subunit)
- Synj1 (synaptojanin 1)
- Tcirg1 (T-cell immune regulator 1, ATPase H+ transporting V0 subunit A3)
- Tecpr1 (tectonin beta-propeller repeat containing 1)
- Tfip11 (tuftelin interacting protein 11)
- Tnp1 (transition protein 1)
- Traf2 (Tnf receptor-associated factor 2)
- Trim21 (tripartite motif-containing 21)
- Twf1 (twinfilin actin-binding protein 1)
- Ube2m (ubiquitin-conjugating enzyme E2M)
- Ubqln1 (ubiquilin 1)
- Uvrag (UV radiation resistance associated)
- Vamp8 (vesicle-associated membrane protein 8)
- Vcp (valosin-containing protein)
- Vil1 (villin 1)
- Vmp1 (vacuole membrane protein 1)
- Vps16 (VPS16 core subunit of CORVET and HOPS complexes)
- Vps33a (VPS33A core subunit of CORVET and HOPS complexes)
- Vps4a (vacuolar protein sorting 4 homolog A)
- Vps4b (vacuolar protein sorting 4 homolog B)
- Wdr1 (WD repeat domain 1)
- Zfand1 (zinc finger AN1-type containing 1)
